Disease: Dravet syndrome
Species: Xenopus tropicalis
Database: Alliance of Genome Resources disease annotations
Description: A developmental and epileptic encephalopathy characterized by onset of seizures that are usually refractory to treatment in the first year of life after normal early development and impaired psychomoter development starting around the second year of life that has material basis in heterozygous mutation in the SCN1A gene on chromosome 2q24.
Identifier: DOID:0080422
Synonyms: DEE6; DEE6A; developmental and epileptic encephalopathy 6; developmental and epileptic encephalopathy 6A; Dravet syndromes; early infantile epileptic encephalopathy 6
Parent terms: is a infancy electroclinical syndrome; is a early infantile epileptic encephalopathy; is a autosomal dominant disease; is a developmental and epileptic encephalopathy; is a Myoclonic Epilepsies
Evidence codes: IEA electronic annotation

Associated genes (7):
- cacna1a (calcium channel, voltage-dependent, P/Q type, alpha 1A subunit): implicated via orthology, IEA based on cacna1aa (Dre)
- scn1a (sodium channel, voltage gated, type I alpha subunit): implicated via orthology, IEA based on SCN1A (Hsa), Scn1a (Mmu), para (Dme), scn1lab (Dre)
- scn2a (sodium channel, voltage gated, type II alpha subunit): implicated via orthology, IEA based on para (Dme)
- scn3a (sodium channel, voltage gated, type III alpha subunit): implicated via orthology, IEA based on para (Dme), scn1lab (Dre)
- scn4a (sodium channel, voltage gated, type IV alpha subunit): implicated via orthology, IEA based on para (Dme)
- scn5a (sodium channel, voltage gated, type V alpha subunit): implicated via orthology, IEA based on para (Dme)
- scn8a (sodium channel, voltage gated, type VIII alpha subunit): implicated via orthology, IEA based on para (Dme)
